Kinase: CDC42BPB (CDC42 binding protein kinase beta)
Species: Homo sapiens
Database: KEA3, ARCHS4.coexp library
Content: genes co-expressed with the kinase across public RNA-seq samples

Co-expressed genes (300):
ADD1, HDLBP, PLCB3, GPC1, LRRC59, NLGN2, SEMA3F, GIT1, NCKAP1, PRKCSH, TRAF7, ITPR3, MGAT4B, FBXL19, MAP4K4, ARF3, LAMB2, ITGB5, PIK3R2, GTF2I, DNAJB2, NOP9, PACS2, ATP9A, ZNF512B,
NUCB1, ARFGAP1, GIPC1, CMTM4, RAD23B, PRR12, AGAP1, SH3PXD2A, RAB11FIP5, TNRC18, AP1S1, FKBP10, RAI1, TTYH3, CNOT12, ACIN1, PRKACA, ATN1, SEC61A1, CRIM1, VAV2, SCAF1, NUMA1, BCL9L, KIF1C,
NOMO2, B4GALNT4, TMEM184B, ADGRL1, PTPRU, NFE2L1, GNA11, PRRC2A, ATXN7L3, MYH9, NEURL4, SERPINH1, ACTN1, AGRN, LAMP1, PTPN23, GDI1, PLEC, DLG4, NHERF2, ZBTB12, PLXNA1, B4GALT2, NECTIN2, ACAP3,
SDF4, MAP4, STRN4, HDGF, SNX33, SREBF2, MEGF8, CUEDC1, TOM1L2, PLXNB1, CHPF, PKD1, TRIM28, KHSRP, SLC4A2, SYDE1, KLC2, SRRM2, BCAR1, SELENON, SUPT6H, DLST, ZC3H7B, TMEM132A, MTSS2,
ECPAS, APP, DCTN1, KIRREL1, AKT1, EEF1A2, ZNF664, NHSL3, FLNB, ADCY6, LSM14B, SLC39A7, SORBS3, PTMS, GCN1, YWHAG, COL4A2, ARHGEF17, ARHGAP23, TNS2, MYOF, CENPB, TSPAN9, CHD3, PRRC2B,
SYNGAP1, GRINA, ABR, NACC1, FSCN1, PPP1R26, ARHGEF11, MTA1, LRP3, TBC1D16, AMOTL2, COL18A1, CANX, EHD2, DAG1, BTBD2, DNAJC5, LAMA5, ZBTB47, LAMB1, CLUH, TIMP2, HS6ST1, BAG6, SPTBN2,
SH3BP4, CD276, ERGIC1, PKM, SEC16A, SACK1H, PLCG1, ZBTB4, CAVIN1, PTK7, DAPK3, EPHB4, HNRNPUL1, CEP170B, LAMC1, LASP1, CAPNS1, NELFB, PIP4K2B, HUWE1, DAB2IP, CELSR2, TMEM63B, MINK1, BCL2L2,
PTPN11, NCS1, SKI, NFIX, ANKRD52, ATP2A2, BOK, TEAD1, LMNB2, ADAM15, RAB11FIP3, CTNND1, ATP1A1, MRC2, CASKIN2, EVI5L, BLTP2, HNRNPUL2-BSCL2, LARP1, ZNF358, SLC12A4, LZTS2, HNRNPL, FAM168A, FAM168B,
PTPRF, PXDN, SBF1, TBC1D9B, NCOR2, USP5, SCRN1, GTF3C1, U2AF2, KDM5C, FLII, TAOK2, HNRNPUL2, ACTN4, FLNA, IPO7, MPRIP, MOGS, TPM4, NDST1, CTNNA1, PCNX3, PTPRS, CLPTM1, ERF,
RRBP1, MAPK8IP3, LLGL1, APLP2, DVL1, EXOC7, ARHGEF12, CHD4, YKT6, MYO1C, CD81, AP2B1, PLXNB2, LRP1, ITGAV, TNPO2, ITGB1, MAST2, ECE1, GNB1, PIEZO1, INTS1, ACACA, DYNLL2, MLLT1,
DYNC1H1, HYOU1, DDR1, MLEC, SGSM2, PTPA, SPTAN1, NIBAN2, CARM1, SCRIB, EIF4G1, WIZ, LRP5, MAP7D1, PCDH1, PTPRK, DOCK1, SPTBN1, ABL1, SMG5, NACC2, MTCL2, CD151, SORT1, CTIF,
P4HB, PKD1P1, TRRAP, AP3D1, ARHGAP35, GPR107, SH3GL1, CALM3, GANAB, TRIO, DVL3, PKP4, INF2, PLEKHM2, CHPF2, IRS1, EEF2, CLSTN1, PIP5K1C, INPPL1, CLTC, UBA1, FAM120A, UPF1, ADAM9
